Organism: Danio rerio
Source: Gene Ontology annotations
Aspect: molecular function
Evidence codes: IEA electronic annotation

Genes annotated directly (2):
- chia.6: enables, IEA
- ovgp1 (oviductal glycoprotein 1): enables, IEA

GO term: chitinase activity
Catalysis of the hydrolysis of (1->4)-beta linkages of N-acetyl-D-glucosamine (GlcNAc) polymers of chitin and chitodextrins.
Identifier: GO:0004568
Parent terms: is a hydrolase activity, hydrolyzing O-glycosyl compounds
Child terms with annotated genes: endochitinase activity (2)
